Fibroblasts, Pancreas
Homo sapiens, singleCellBase

Subtypes: CAFs; ICAFs; MyCAFs; ApCAFs; Inflammatory Fibroblasts; Antigen presentation cancer associated Fibroblasts
Papers: Cross-Species Single-Cell Analysis of Pancreatic Ductal Adenocarcinoma Reveals Antigen-Presenting Cancer-Associated Fibroblasts | Single-Cell RNA Sequencing Reveals Stromal Evolution into LRRC15+ Myofibroblasts as a Determinant of Patient Response to Cancer Immunotherapy | Single-cell transcriptome analysis of tumor and stromal compartments of pancreatic ductal adenocarcinoma primary tumors and metastatic lesions
Tissue: Pancreas

Markers, PMID 31197017 (4):
- COL1A1 (collagen type I alpha 1 chain)
- FAP (fibroblast activation protein alpha)
- PDGFRA (platelet derived growth factor receptor alpha)
- VIM (vimentin)

Markers, PMID 31197017 (12):
- DPT (dermatopontin)
- CCL2 (C-C motif chemokine ligand 2)
- COL1A2 (collagen type I alpha 2 chain)
- LM
- CXCL12 (C-X-C motif chemokine ligand 12)
- CXCL8 (C-X-C motif chemokine ligand 8)
- IL6 (interleukin 6)
- CXCL1 (C-X-C motif chemokine ligand 1)
- VIM (vimentin)
- CFD (complement factor D)
- CXCL2 (C-X-C motif chemokine ligand 2)
- FAP (fibroblast activation protein alpha)

Markers, PMID 31197017 (11):
- TPM2 (tropomyosin 2)
- VIM (vimentin)
- HOPX (HOP homeobox)
- ACTA2 (actin alpha 2, smooth muscle)
- TPM1 (tropomyosin 1)
- TAGLN (transgelin)
- MYL9 (myosin light chain 9)
- POSTN (periostin)
- FAP (fibroblast activation protein alpha)
- MMP11 (matrix metallopeptidase 11)
- COL1A3

Markers, PMID 31197017 (6):
- CD74 (CD74 molecule)
- COL1A4
- FAP (fibroblast activation protein alpha)
- H2-Aa
- H2-Ab1
- VIM (vimentin)

Markers, PMID 31699795 (2):
LUM, DCN

Markers, PMID 32988401 (3):
ACTA2, COL1A1, SPARC

Markers, PMID 32988401 (2):
CXCL12, IL6

Markers, PMID 32988401 (2):
CD74 HLA-DQA1
